Organism: Drosophila melanogaster
Source: Alliance of Genome Resources curated wild-type expression

Genes expressed here (29):
- Act87E (Actin 87E): (embryonic stage 16, RNA in situ); (embryonic stage 14, RNA in situ); 2 more
- bin (biniou): (embryonic stage 15, RNA in situ); (embryonic stage 16, RNA in situ); 2 more
- CalpB (Calpain-B): (embryonic stage 16, RNA in situ); (embryonic stage 13, RNA in situ); 2 more
- CG10053 (uncharacterized protein): (embryonic stage 15, RNA in situ); (embryonic stage 16, RNA in situ); 2 more
- CG14687 (uncharacterized protein): (embryonic stage 13, RNA in situ); (embryonic stage 15, RNA in situ); 2 more
- CG17124 (uncharacterized protein): (embryonic stage 13, RNA in situ); (embryonic stage 14, RNA in situ); 2 more
- CG2246 (uncharacterized protein): (embryonic stage 14, RNA in situ); (embryonic stage 16, RNA in situ); 2 more
- CG32813 (uncharacterized protein): (embryonic stage 14, RNA in situ); (embryonic stage 15, RNA in situ); 2 more
- CG5080 (uncharacterized protein): (embryonic stage 13, RNA in situ); (embryonic stage 15, RNA in situ); 2 more
- CG9416 (uncharacterized protein): (embryonic stage 14, RNA in situ); (embryonic stage 16, RNA in situ); 2 more
- emei (emei): (embryonic stage 15, RNA in situ); (embryonic stage 16, RNA in situ); 2 more
- Fas3 (Fasciclin 3): (embryonic stage 15, RNA in situ); (embryonic stage 13, RNA in situ); 2 more
- Gel (Gelsolin): (embryonic stage 16, RNA in situ); (embryonic stage 14, RNA in situ); 2 more
- KrT95D (Krueppel target at 95D): (embryonic stage 16, RNA in situ); (embryonic stage 14, RNA in situ); 2 more
- l(2)05714 (lethal (2) 05714): (embryonic stage 14, RNA in situ); (embryonic stage 15, RNA in situ); 2 more
- Mbs (Myosin binding subunit): (embryonic stage 14, RNA in situ); (embryonic stage 16, RNA in situ); 2 more
- meso18E (meso18E): (embryonic stage 14, RNA in situ); (embryonic stage 16, RNA in situ); 2 more
- Mp20 (Muscle protein 20): (embryonic stage 14, RNA in situ); (embryonic stage 16, RNA in situ); 2 more
- Ndg (Nidogen): (embryonic stage 15, RNA in situ); (embryonic stage 14, RNA in situ); 2 more
- Neurochondrin (neurochondrin): (embryonic stage 15, RNA in situ); (embryonic stage 16, RNA in situ); 2 more
- nop5 (nop5): (embryonic stage 13, RNA in situ); (embryonic stage 15, RNA in situ); 2 more
- Pdp1 (PAR-domain protein 1): (embryonic stage 15, RNA in situ); (embryonic stage 14, RNA in situ); 2 more
- SdhA (Succinate dehydrogenase, subunit A (flavoprotein)): (embryonic stage 13, RNA in situ); (embryonic stage 16, RNA in situ); 2 more
- slim (scruin like at the midline): (embryonic stage 13, RNA in situ); (embryonic stage 14, RNA in situ); 2 more
- stumps (stumps): (embryonic stage 13, RNA in situ); (embryonic stage 15, RNA in situ); 2 more
- tko (technical knockout): (embryonic stage 16, RNA in situ); (embryonic stage 13, RNA in situ); 2 more
- twi (twist): (embryonic stage 16, RNA in situ); (embryonic stage 15, RNA in situ); 2 more
- Ube4A (Ubiquitination factor E4A): (embryonic stage 14, RNA in situ); (embryonic stage 16, RNA in situ); 2 more
- Ugt317A1 (UDP-glycosyltransferase family 317 member A1): (embryonic stage 16, RNA in situ); (embryonic stage 15, RNA in situ); 2 more

Structure: embryonic/larval esophageal visceral muscle
Region of visceral muscle that is associated with the late embryonic or larval esophagus (Campos Ortega and Hartenstein, 1997). It is composed only of circular muscle fibers (Campos Ortega and Hartenstein, 1997).
Identifier: FBbt:10005369
Parent terms: is a head mesoderm derivative; is a multicellular structure; part of head
